Amex_157, allen brain
Homo sapiens, Human Reference Atlas ASCT+B tables

Located in: gray matter of forebrain
Organ: allen brain
References: Siletti, Kimberly et al. 2022. "Transcriptomic diversity of cell types across the adult human brain." bioRxiv. https://doi.org/10.1101/2022.10.12.511898; https://doi.org/10.1101/2022.10.12.511898

Gene markers (3):
- LAMA3 (laminin subunit alpha 3)
- RP11-799O21.2
- TG (thyroglobulin)
